PFOCR Pathway Figure Associations 2024
Organism: Homo sapiens
Source: Harmonizome
Sets of genes/proteins extracted from pathway figures in research publications using optical character recognition, updated for 2024

## PMC2492871__F5
Networks top-ranked by Ingenuity Pathway analysis after knockdown of LSR1 (A-B) (Pathway Figure Optical Character Recognition, )
Genes: ELF3, MYOCD, PLAUR, SERPINE2

## PMC2099624__F9
Schematic model of Nrf2 regulation by Keap1 (Pathway Figure Optical Character Recognition, )
Genes: CUL3, KEAP1, MAF, RBX1

## PMC10845654__F8
Working model (Pathway Figure Optical Character Recognition, )
Genes: BAX, PAQR7

## PMC10539942__F1
Ferroptosis in effects of anesthetics on multiple organ diseases: A literature review (Pathway Figure Optical Character Recognition, )
Genes: ACSL4, G6PD, GPX4, KEAP1, LPCAT3, STAT3

## PMC10492386__F10
EVs interacting with immune cells (Pathway Figure Optical Character Recognition, )
Genes: MYD88, NLRP3, TLR4

## PMC10388466__F7
Peptidase inhibitor (PI16) impairs bladder cancer metastasis by inhibiting NFKB activation via disrupting multiple-site ubiquitination of NEMO (Pathway Figure Optical Character Recognition, )
Genes: ANXA1, PI16, SHARPIN

## PMC111167__F1
BR biosynthesis pathway (Pathway Figure Optical Character Recognition, )
Genes: CPD, CS, GH1

## PMC2582888__F8
Two parallel pathways are required for Abl-dependent cell detachment (Pathway Figure Optical Character Recognition, )
Genes: CRKL, EPHA2, LPA, RHOA, ROCK1

## PMC1852964__F2
Tyrosine phosphorylation of Beta-catenin, which transiently inactivates the E-cadherin-mediated cell adhesion system and may stimulate the APC-Beta-catenin-Tcf (Wingless-Wnt signaling) pathway, in streak lesions at the invading front of a colorectal cancer (Pathway Figure Optical Character Recognition, )
Genes: APC, CDH1, CTNNB1, ERBB2

## PMC10759355__F1
Helicobacter pylori infection and Parkinson’s Disease: etiology, pathogenesis and levodopa bioavailability (Pathway Figure Optical Character Recognition, )
Genes: AGA, MYD88, TLR4

## PMC2764635__F3
New model of EGF activated ERK pathway: This is a schematic of our new model of the EGF activated ERK pathway which was developed from the original [] EGF model (Pathway Figure Optical Character Recognition, )
Genes: EGF, EGFR, RAF1

## PMC10531837__F1
Melanin production (Pathway Figure Optical Character Recognition, )
Genes: DCT, MC1R, MITF, PMEL, TP53, TYRP1

## PMC152295__F1
The PI metabolic pathway and wortmannin sensitivity (Pathway Figure Optical Character Recognition, )
Genes: KLHL27, PI3, PTEN

## PMC11076696__F3
GLP-1RAs in reducing macrophage inflammation and foam cell formation (Pathway Figure Optical Character Recognition, )
Genes: CEBPB, GSDMD, MTOR, NLRP3, NOX4, UNK

## PMC209479__F1
Corticotroph SOCS-3 as an intracellular suppressor of cytokine signaling (Pathway Figure Optical Character Recognition, )
Genes: LIF, PAH, POMC, STAT3

## PMC11216939__F2
Interplay between the PI3K/AKT pathway and circadian rhythm regulators (Pathway Figure Optical Character Recognition, )
Genes: BMAL1, CLOCK, DBP, PDK1

## PMC10962118__F9
Mechanistic map of PELI1 ubiquitination of RPS3 activating the PI3K/AKT/GSK3B signaling pathway, promoting p53 degradation, and thus facilitating progression in PC (Pathway Figure Optical Character Recognition, )
Genes: MDM2, PELI1, RPS3

## PMC2533793__F10
Model for negative regulation of Wnt signaling pathway by corepressors SMRT and NCoR (Pathway Figure Optical Character Recognition, )
Genes: CTNNB1, HDAC3, TCF4

## PMC11007187__F1
Decoding the secrets of longevity: unraveling nutraceutical and miRNA-Mediated aging pathways and therapeutic strategies (Pathway Figure Optical Character Recognition, )
Genes: AGO1, AGO2, AGO3, AGO4, DROSHA, RAN

## PMC10846991__F3
Interleukin-6 (IL-6) signaling pathway (Pathway Figure Optical Character Recognition, )
Genes: MTOR, SHC2, STAT3

## PMC10944957__F1
TGFB superfamily signaling pathway and the potential therapeutic targets in pancreatic cancer (Pathway Figure Optical Character Recognition, )
Genes: GREM1, SMAD1, SMAD2, SMAD3, SMAD4, SMAD5

## PMC10889827__F1
BMP signaling represents a fundamental signaling profile in periosteal effects (Pathway Figure Optical Character Recognition, )
Genes: BMP2, BMP4, BMP6, PTH, WNT3A

## PMC2721397__F2
Key pathways in hepatocarcinogenesis and molecularly targeted agents currently under investigation in treatment of advanced HCC (Pathway Figure Optical Character Recognition, )
Genes: EGF, HGF, MTOR

## PMC2584013__F25
ER stress and ROS in NAFLD/NASH (Pathway Figure Optical Character Recognition, )
Genes: ATF4, ATF6, BAX, TRAF2, TRB

## PMC11186353__F4
Illustration representing the sites of action of different polyphenols in cancer pathway (Pathway Figure Optical Character Recognition, )
Genes: PLG, RAD51, TIMP2

## PMC1440308__F6
Alternative Th network (Pathway Figure Optical Character Recognition, )
Genes: GATA3, IL4R, STAT1, STAT4, STAT6

## PMC10561274__F2
Inflammation associated signaling activated by fractalkine (Pathway Figure Optical Character Recognition, )
Genes: CX3CL1, CX3CR1, KEAP1, PDK1, TNF

## PMC10743556__F2
Keap1/Nrf2/ARE signaling pathway (Pathway Figure Optical Character Recognition, )
Genes: CAT, KEAP1, NQO1

## PMC2517702__F3
Signal transduction in the CD95 pathway (Pathway Figure Optical Character Recognition, )
Genes: BID, CASP3, FADD

## PMC10040812__F8
Signaling protein GIV/Girdin mediates the Nephrin-dependent insulin secretion of pancreatic islet B cells in response to high glucose (Pathway Figure Optical Character Recognition, )
Genes: RAC1, RHOA, SRC

